GO term: establishment of meiotic sister chromatid cohesion
Species: Canis lupus familiaris
Database: Gene Ontology annotations
Description: The process in which the sister chromatids of a replicated chromosome become joined along the entire length of the chromosome during S phase during a meiotic cell cycle.
Identifier: GO:0034089
Parent terms: is a establishment of sister chromatid cohesion; part of meiotic sister chromatid cohesion
Aspect: biological process
Evidence codes: IEA electronic annotation

Genes annotated directly (1):
- STAG3 (STAG3 cohesin complex component): involved in, IEA
